Gene set: GOBP_POSITIVE_REGULATION_OF_PROTEIN_SECRETION
Species: Mus musculus
Database: MSigDB 2026.2.Mm, GO biological process
Description: positive regulation of protein secretion
Exact source: GO:0050714

Members (191):
A1cf, Aacs, Abat, Abcc8, Abcg1, Acsl4, Adam9, Adcy8, Adora2a, Agt, Aldoa, Ang, Ang2, Ang4, Ang5, Ang6, Ankrd1, Apbb1, Apbb3, Arf1, Arf6, Arrb1, Atg7, Atp13a2, Bad,
Baiap3, Bglap2, Blk, Bsg, C1qtnf12, C1qtnf3, C2cd2l, Cacna1c, Cacna1d, Cacna1e, Cacna2d1, Cacng4, Camk2n1, Camp, Capn10, Cartpt, Cask, Casr, Cck, Cd2ap, Cd38, Crh, Dnm1l, Doc2b, Dynll1,
Efna5, Egfr, Ep300, Exph5, F2rl1, Ffar1, Fga, Fgb, Fgg, Frmd4a, Fto, Gcg, Gck, Ghrl, Gip, Gipr, Gja1, Glp1r, Glrx, Glud1, Glul, Gnas, Golph3, Golph3l, Gper1,
Gpld1, Gpr27, Gpr39, Gpr68, Gprc6a, Hcar2, Hcfc1, Hif1a, Hnf1a, Ier3ip1, Igf1, Il13, Il1a, Ins1, Ins2, Irs2, Isl1, Jak2, Kcnn4, Kif5b, Lepr, Lrp1, Lrrc8a, Mcu, Mlxipl,
Mmp13, Mpc2, Mrgpre, Myh10, Myh9, Myo18a, Myom1, Myrip, Nadk, Ncoa6, Neurod1, Nkx6-1, Nlgn2, Nmu, Nnat, Nr0b2, Nr1h2, Nr1h4, Oga, Or51e2, Osbp, Oxct1, P2rx7, Pard6a, Pck2,
Pcsk1, Pdx1, Pfkfb1, Pfkfb2, Pfkm, Pla2g6, Pofut3, Pofut4, Ppard, Pparg, Ppia, Ppid, Ppp3cb, Prkce, Prkcq, Prkn, Psmd9, Ptger4, Ptpn23, Rab34, Rac1, Rapgef4, Rbp4, Rfx6, Rph3al,
Sec24a, Serp1, Siglech, Sirt1, Sirt3, Sirt6, Slc25a12, Slc2a2, Slc30a8, Sox4, Stx4a, Stxbp5l, Sybu, Sytl4, Tardbp, Tcf7l2, Tgfb1, Tgfb2, Tgfb3, Tlr2, Tlr4, Tm7sf3, Tmed10, Tmem132a, Tmem181a,
Trem2, Trh, Trpa1, Trpm2, Trpm4, Trpm5, Ttn, Tunar, Ucn3, Unc13b, Vamp8, Vegfc, Vps35, Vsnl1, Wls, Zfp384
